Organism: Sus scrofa
Source: Gene Ontology annotations
Aspect: biological process
Evidence codes: IEA electronic annotation

Genes annotated directly (1):
- HCRTR2 (hypocretin receptor 2): involved in, IEA

Further genes annotated to more specific terms (200):
A0A286ZQ00 A0A287BFR1 A0A5G2QVF6 A0A8W4F6C3 ACKR2 ACKR3 ACKR4 AGTR1 ALKBH1 ALOX5 AMCF-II ANXA1 ARHGEF16 ARPIN ARRB2 AZU1 BDKRB2 BIN2 C3AR1 C5AR1 C5AR2 CCL1 CCL11 CCL14 CCL16
CCL17 CCL19 CCL2 CCL20 CCL21 CCL22 CCL24 CCL25 CCL26 CCL27 CCL28 CCL3L1 CCL4 CCL5 CCL8 CCN3 CCR1 CCR10 CCR2 CCR3 CCR4 CCR5 CCR6 CCR7 CCR8
CCR9 CCRL2 CH25H CHGA CKLF CMKLR1 COLEC10 CORO1A CX3CL1 CX3CR1 CXADR CXCL10 CXCL11 CXCL12 CXCL13 CXCL14 CXCL16 CXCL2 CXCL8 CXCL9 CXCR3 CXCR4 CXCR5 CXCR6 CYP7B1
DEFB4A DPEP1 DPP4 EDN2 EDNRB EFNA5 ELMO2 ELMO3 EP300 EPHA2 EPHA7 EPHB1 FER FES FGF10 FGF7 FLRT2 FLRT3 FLT1 GAB1 GAS6 GBF1 GPR15LG GPR183 GPR25
GPR35 HBEGF HGF HMGB2 HOXB9 HSD3B7 ITGAV ITGB2 ITGB3 JAML KIT LEF1 LOC100124654 LOC100515345 LOC100516039 LOC100520680 LOC100525396 LOC100737180 LOC102163838 LOC110257049 LOC110257188 LOC110260932 LOC110260995 MACO1 MDK
MET MIF MSMP NINJ1 NPPC NRG3 NRP1 NTN1 OR10J5 PDGFB PDGFRA PDGFRB PGF PIKFYVE PIP5K1A PLA2G1B PLCB2 PLXNA4 PLXNB3 PPBP PPIA PPIB PRKCQ PTAFR PTGDR2
PTN PTPRJ PTPRO RAB13 RAC2 RAC3 RHOA ROBO1 S100A4 S100A8 S100A9 S1PR1 SBDS SCG2 SCRIB SEMA3A SEMA3B SEMA3C SEMA3D SEMA3E SEMA3F SEMA3G SEMA4A SEMA4B SEMA4C
SEMA4D SEMA4G SEMA5A SEMA5B SEMA6A SEMA6B SEMA7A SLC12A2 SLIT1 SLIT2 SLIT3 SPAG11 SYK TAFA4 TGFB2 TNFSF11 TRPM2 TRPM4 VEGFA VEGFB VEGFC VEGFD WNT5A XCL1 XCR1

GO term: locomotion
Self-propelled movement of a cell or organism from one location to another.
Identifier: GO:0040011
Parent terms: is a biological_process
Child terms with annotated genes: directional locomotion (1); swimming (1); taxis (197); multicellular organismal locomotion (1)
